# tRNA-specific ribonuclease activity

Organism: Rattus norvegicus
Source: Gene Ontology annotations
Aspect: molecular function
Evidence codes: IEA electronic annotation; ISO sequence orthology

Catalysis of the hydrolysis of phosphodiester bonds in tRNA molecules.

Genes annotated directly (3):
- Ang (angiogenin): enables, ISO
- Elac1 (elaC ribonuclease Z 1): enables, IEA; ISO
- Elac2 (elaC ribonuclease Z 2): enables, ISO

Further genes annotated to more specific terms (15):
- Pop1 (POP1 ribonuclease P/MRP subunit)
- Pop4 (POP4 ribonuclease P/MRP subunit)
- Pop5 (POP5 ribonuclease P/MRP subunit)
- Pop7 (POP7 ribonuclease P/MRP subunit)
- Prorp (protein only RNase P catalytic subunit)
- RNaseP_nuc
- Rpp14 (ribonuclease P/MRP subunit p14)
- Rpp21 (ribonuclease P subunit p21)
- Rpp25 (ribonuclease P/MRP subunit p25)
- Rpp30 (ribonuclease P/MRP subunit p30)
- Rpp38 (ribonuclease P/MRP subunit p38)
- Rpp40 (ribonuclease P/MRP subunit p40)
- Rpph1 (ribonuclease P RNA component H1)
- Tsen2 (tRNA splicing endonuclease subunit 2)
- Tsen34 (tRNA splicing endonuclease subunit 34)

Identifier: GO:0004549
Synonyms: tRNA-specific RNase activity
Parent terms: is a RNA nuclease activity; is a catalytic activity, acting on a tRNA
Child terms with annotated genes: tRNA-intron lyase activity (2); ribonuclease P activity (13); 3'-tRNA processing endoribonuclease activity (2)
